Organism: Homo sapiens
Source: Enrichr library PFOCR Pathways 2023
Set type: genes read from a pathway figure of a published paper
Resource: https://pfocr.wikipathways.org/

Genes (17):
ESX1, CD63, MTMR3, ARF6, M6PR, RAB11A, LAMP2, RILP, RAB14, SNAP23, PTPA, RAB10, EEA1, LAMP1, NSF, RAB22A, RAC1

Gene list: PMC7541823 F5
Study: PMC7541823
